# central nervous system maturation

Organism: Homo sapiens
Source: Gene Ontology annotations
Aspect: biological process
Evidence codes: IEA electronic annotation; IMP mutant phenotype; ISS sequence or structural similarity

A developmental process, independent of morphogenetic (shape) change, that is required for the central nervous system to attain its fully functional state. The central nervous system is the core nervous system that serves an integrating and coordinating function. In vertebrates it consists of the brain and spinal cord. In those invertebrates with a central nervous system it typically consists of a brain, cerebral ganglia and a nerve cord.

Genes annotated directly (2):
- CX3CR1 (C-X3-C motif chemokine receptor 1): involved in, ISS; IEA
- ATP6AP2 (ATPase H+ transporting accessory protein 2): involved in, IMP PMID:30985297; IEA

Further genes annotated to more specific terms (1):
CEND1

Identifier: GO:0021626
Parent terms: is a anatomical structure maturation; part of central nervous system development
Child terms with annotated genes: hindbrain maturation (1)
